protein histidine phosphatase activity
Gallus gallus, Gene Ontology annotations

Catalysis of the reaction: protein histidine phosphate + H2O = protein histidine + phosphate.

Identifier: GO:0101006
Parent terms: is a phosphoprotein phosphatase activity; is a hydrolase activity, acting on phosphorus-nitrogen bonds
Aspect: molecular function
Evidence codes: IBA biological aspect of ancestor; IEA electronic annotation

Genes annotated directly (2):
- PHPT1 (phosphohistidine phosphatase 1): enables, IEA; IBA
- PHPT1L (phosphohistidine phosphatase 1 like): enables, IEA; IBA
